Organism: Mus musculus
Source: miEAA, NPInter mature

microRNAs (27):
mmu-miR-106a-5p, mmu-miR-106b-5p, mmu-miR-1197-3p, mmu-miR-1224-5p, mmu-miR-1298-5p, mmu-miR-17-5p, mmu-miR-202-5p, mmu-miR-20a-5p, mmu-miR-20b-5p, mmu-miR-28a-5p, mmu-miR-329-3p, mmu-miR-338-3p, mmu-miR-342-3p, mmu-miR-362-5p, mmu-miR-423-3p, mmu-miR-431-5p, mmu-miR-493-3p, mmu-miR-544-5p, mmu-miR-6240, mmu-miR-6370, mmu-miR-6383, mmu-miR-6901-5p, mmu-miR-6921-5p, mmu-miR-708-5p, mmu-miR-7220-3p,
mmu-miR-7b-5p, mmu-miR-93-5p

microRNA set: Tmem216
